Set: hydrogen-exporting ATPase activity (GO:0036442)
Species: Caenorhabditis elegans
Database: WormEnrichr library Coexpression Predicted GO Molecular Function 2018
Set type: genes predicted for the term from their co-expression with genes already linked to it

Genes (159):
aat-6 AC3.5 ace-2 acl-7 acox-1.4 adk-1 ads-1 alh-3 alh-6 amt-4 anmt-2 apy-1 aqp-7 asb-2 asp-1 asp-2 azin-1 B0303.11 bcat-1 best-14 C04E12.4 C14H10.3 C18B2.5 C31H5.6 C38H2.2
C46G7.1 cah-4 cept-1 cpna-1 cpr-5 cpz-2 csq-1 ctsa-2 ctsa-3.1 dhcr-24 dlk-1 dnbp-1 dpyd-1 eat-6 ech-5 eelo-2 egl-15 elo-2 elo-3 eppl-1 eps-8 exc-15 F09E5.3 F22E12.1 F35H10.10
F56F10.1 fard-1 fut-1 fut-8 gba-1 gck-3 gcp-2.1 gcst-1 gldc-1 glt-1 gly-5 got-1.2 gst-36 gta-1 haao-1 haf-4 haf-9 hex-2 hif-1 hmit-1.3 hpd-1 inx-1 inx-15 inx-16 ipgm-1
ipp-5 K02F3.2 K12H4.7 kcc-1 kcc-2 ketn-1 kin-2 kin-29 klp-4 kvs-5 lev-11 lin-18 mca-2 mca-3 mct-3 mct-4 mdh-2 mrp-1 mup-2 mxl-3 myrf-1 nep-2 nhx-2 nhx-8 nkb-1
nkb-3 ntfc-1 pan-1 pcp-1 pcp-2 pcp-3 pcp-4 pept-1 pgp-3 pitp-1 pkc-2 pmt-1 pmt-2 ppm-2 prdh-1 ptc-3 R07E3.1 rhr-1 saeg-1 sdha-1 slc-36.2 sma-5 soc-2 spl-1 T10H10.2
T16G12.1 tax-6 tdo-2 tnt-2 tnt-4 tpa-1 tpi-1 trak-1 twk-8 ugt-16 ugt-17 ugt-22 ugt-48 unc-15 unc-43 unc-54 unc-82 unc-9 vha-11 vha-12 vha-13 vha-14 vha-16 vha-4 vha-5
vha-6 wah-1 Y16B4A.2 Y32F6A.4 Y32F6B.1 Y47G6A.19 ZC434.9 zipt-13 zyx-1
